# metathoracic femoral bract

Organism: Drosophila melanogaster
Source: FlyBase phenotype annotations (phenotypic class, or the anatomical structure affected)

Any bract (FBbt:00005180) that is part of some metathoracic femur (FBbt:00004711).

Genes whose perturbation gives this phenotype (2):
- dsh (dishevelled): dsh<1> PMID:8149913
- Dll (Distal-less): Dll<17> (somatic clone) PMID:9303541

Identifier: FBbt:00004437
Parent terms: is a bract; part of metathoracic femur
